Organism: Caenorhabditis elegans
Source: Gene Ontology annotations
Aspect: biological process
Evidence codes: IBA biological aspect of ancestor

Genes annotated directly (1):
- dna-2 (DNA replication ATP-dependent helicase/nuclease DNA2): involved in, IBA

GO term: replication fork reversal
Replication fork processing that involves the unwinding of blocked forks to form four-stranded structures resembling Holliday junctions, which are subsequently resolved.
Identifier: GO:0071932
Parent terms: is a replication fork processing
